Organism: Homo sapiens
Source: Enrichr library Virus-Host PPI P-HIPSTer 2020
Set type: human proteins that interact, or are predicted to interact, with a virus or viral protein
Resource: http://phipster.org/

Genes (10):
- CDK2 (cyclin dependent kinase 2)
- CSNK2A1 (casein kinase 2 alpha 1)
- CUL1 (cullin 1)
- EP300 (EP300 lysine acetyltransferase)
- GRB2 (growth factor receptor bound protein 2)
- HSPA5 (heat shock protein family A (Hsp70) member 5)
- NPM1 (nucleophosmin 1)
- YWHAE (tyrosine 3-monooxygenase/tryptophan 5-monooxygenase activation protein epsilon)
- YWHAQ (tyrosine 3-monooxygenase/tryptophan 5-monooxygenase activation protein theta)
- YWHAZ (tyrosine 3-monooxygenase/tryptophan 5-monooxygenase activation protein zeta)

Gene list: Human polyomavirus 7 VP1
